Organism: Danio rerio
Source: singleCellBase
Tissue: Neural crest

Markers, PMID 31140974 (2):
crestin, tfec

Markers, PMID 31140974 (1):
pcna

Cell type: Progenitor cells, Neural crest
Subtypes: Pigment progenitor; Proliferating progenitors
Papers: Thyroid hormone regulates distinct paths to maturation in pigment cell lineages
